Set: GB virus C (Pegivirus C, HPgV) putative NS5B RNA-dependent RNA polymerase
Species: Homo sapiens
Database: Enrichr library Virus-Host PPI P-HIPSTer 2020
Set type: human proteins that interact, or are predicted to interact, with a virus or viral protein
Resource: http://phipster.org/

Genes (19):
CDK2, FN1, GRB2, EP300, TERF2, YWHAQ, YWHAG, ATM, YWHAB, YWHAH, NPM1, CSNK2A1, APP, STAT1, STAT3, ELAVL1, YWHAZ, TP53, SUMO2
